Organism: Homo sapiens
Source: miEAA, miRBase Seed family mature

microRNAs (1):
hsa-miR-6882-3p

microRNA set: GCUGCCU
